Gene list: response to organic cyclic compound
Species: Homo sapiens
Database: Harmonizome dataset GO Biological Process Annotations 2023
Description: Any process that results in a change in state or activity of a cell or an organism (in terms of movement, secretion, enzyme production, gene expression, etc.) as a result of an organic cyclic compound stimulus. (Gene Ontology, GO_0014070)
Link: http://amigo.geneontology.org/amigo/term/GO_0014070
Set type: biological process
Association: gene-biological process associations from curated gene annotations
Measurement: association by literature curation

Genes (59):
ABCA2, ABCB4, ADA, ADORA1, ADORA2A, ALAS1, ALPL, ANXA1, AQP3, ARL6IP5, ATF1, BGLAP, CCL2, CCL3, CCL5, CDKN2D, CHRNB2, CLU, CREB1, CSN1S1, CTNNB1, CYP1A1, CYP1B1, CYP24A1, CYP27B1,
DRD2, DRD3, DRD4, ESR1, FGFR4, FOXA1, GH1, GLDC, HLCS, IGFBP5, IL18, IL1B, KYNU, MRGPRX1, NKX3-1, PAQR7, PAQR8, PMAIP1, SFRP1, SLC1A1, SOCS2, SPP1, STAT3, STAT5B, STING1,
STRN3, TGFB1, TIPARP, TLR3, TNF, TP53I13, TPR, TRPV1, WNT8B
